# neurodevelopmental disorder with hypotonia, brain anomalies, distinctive facies, and absent language

Organism: Homo sapiens
Source: GenCC gene-disease validity submissions

Genes (1):
- RNU4-2 (RNA, U4 small nuclear 2): strong (autosomal dominant, PanelApp Australia) PMID:38991538; strong (autosomal dominant, G2P) PMID:38821540 PMID:38991538; strong (autosomal dominant, ClinGen) PMID:38991538 PMID:40379786; supportive (autosomal dominant, Orphanet) PMID:38645094 PMID:38821540

Identifier: MONDO:0971172
